regulation of cGMP-mediated signaling (GO:0010752)
Caenorhabditis elegans, WormEnrichr library Coexpression Predicted GO Biological Process 2018

Set type: genes predicted for the term from their co-expression with genes already linked to it

Genes (200):
dyn-1, ncx-4, daf-37, egl-2, lin-2, pde-6, egl-47, twk-17, gcy-7, gar-1, mec-4, klu-1, nca-2, plc-1, snt-4, frm-3, npr-16, rab-3, che-12, unc-10, snet-1, hif-1, bug-1, gpa-7, ida-1,
cdka-1, lgc-31, kcc-2, twk-43, pdfr-1, sol-1, unc-26, sng-1, cpna-4, mca-3, tyra-3, ckr-2, mod-1, qui-1, glr-1, unc-49, tmc-1, amt-3, gcy-8, jph-1, tbc-8, lron-14, unc-79, glr-5, marc-5,
lgc-46, npr-14, mec-1, gbb-1, gpcp-1, snn-1, dkf-2, npr-27, cab-1, eat-4, unc-64, klu-2, sta-1, npr-3, mgl-2, snt-3, kin-1, snt-7, lgc-56, lgc-30, F10E7.9, egl-8, ncx-5, ser-4, dop-2,
olrn-1, unc-7, F21D12.3, unc-58, tbc-18, grk-2, tpa-1, cpna-5, flp-1, rimb-1, kcnl-2, cfi-1, trp-2, ptp-3, unc-104, clip-1, tbc-16, nlp-14, npr-28, slo-2, unc-80, M03C11.1, ser-3, egl-21, sulp-1,
tax-6, npr-18, cha-1, sbt-1, egl-36, ser-2, glr-3, rbf-1, K09E9.4, gar-2, syd-1, trk-1, rga-6, gcy-15, sad-1, tom-1, K11H12.9, aex-3, unc-13, acy-2, cccp-1, twnk-1, dop-5, ccb-1, dgk-1,
avr-14, pde-3, unc-25, unc-18, slo-1, unc-103, unc-41, lad-2, mec-7, mapk-15, tag-180, dop-3, cal-4, kvs-1, trp-1, egl-3, pde-4, egl-10, zfh-2, unc-73, dop-6, camt-1, hda-4, flp-9, aat-5,
daf-4, lite-1, lin-59, odr-3, gpa-2, unc-14, unc-53, cmk-1, scd-2, twk-39, gpa-3, unc-77, nmr-1, lin-14, acr-5, abts-3, mef-2, glc-3, unc-31, unc-9, ceh-24, daf-5, gcy-32, gbb-2, nhr-6,
mec-18, lgc-58, pde-1, gcy-18, ubc-21, lgc-4, unc-17, lgc-50, mgl-3, unc-16, abts-1, F54C9.7, gnrr-4, cwp-5, jnk-1, unc-2, lgc-39, madd-4, ckk-1, ptl-1, cho-1, lgc-57, dop-1, ubc-17, unc-36
